synaptic vesicle (GO:0008021)
Homo sapiens, miEAA, GO Annotations indirect mature

microRNAs (1057):
hsa-miR-6805-3p, hsa-miR-6856-5p, hsa-miR-1251-5p, hsa-miR-93-5p, hsa-miR-328-3p, hsa-miR-5683, hsa-miR-18a-5p, hsa-miR-6846-5p, hsa-miR-219b-3p, hsa-miR-4784, hsa-miR-6887-5p, hsa-miR-3144-5p, hsa-miR-548s, hsa-miR-342-3p, hsa-miR-6088, hsa-miR-4659a-5p, hsa-miR-641, hsa-miR-4487, hsa-miR-6887-3p, hsa-miR-520d-3p, hsa-miR-5698, hsa-miR-192-3p, hsa-miR-7977, hsa-miR-4441, hsa-miR-335-3p,
hsa-miR-548e-3p, hsa-miR-22-3p, hsa-miR-4704-5p, hsa-miR-6741-3p, hsa-miR-96-5p, hsa-miR-128-3p, hsa-miR-4663, hsa-miR-501-5p, hsa-miR-520g-5p, hsa-miR-7162-3p, hsa-miR-6781-5p, hsa-miR-376b-3p, hsa-miR-132-5p, hsa-miR-5091, hsa-miR-629-3p, hsa-miR-873-5p, hsa-miR-324-3p, hsa-miR-373-3p, hsa-miR-212-3p, hsa-miR-1825, hsa-miR-4790-3p, hsa-miR-2861, hsa-miR-451a, hsa-miR-4292, hsa-miR-6893-3p,
hsa-miR-194-5p, hsa-miR-302a-5p, hsa-miR-8071, hsa-miR-124-3p, hsa-miR-939-3p, hsa-miR-125a-3p, hsa-miR-3915, hsa-miR-302b-3p, hsa-miR-4695-5p, hsa-miR-6511b-5p, hsa-miR-186-5p, hsa-miR-6888-3p, hsa-miR-32-5p, hsa-miR-567, hsa-miR-6858-3p, hsa-miR-4742-5p, hsa-miR-6821-5p, hsa-miR-5196-5p, hsa-miR-449b-3p, hsa-miR-526a-5p, hsa-miR-4699-3p, hsa-miR-548f-3p, hsa-miR-491-3p, hsa-miR-4530, hsa-miR-222-3p,
hsa-miR-6752-5p, hsa-miR-30a-5p, hsa-miR-452-5p, hsa-miR-6739-5p, hsa-miR-4659b-3p, hsa-miR-2115-5p, hsa-miR-6774-3p, hsa-miR-6833-5p, hsa-miR-7113-5p, hsa-miR-4776-3p, hsa-miR-5587-3p, hsa-miR-5692c, hsa-miR-6884-3p, hsa-miR-3191-3p, hsa-miR-3940-5p, hsa-miR-3116, hsa-miR-215-5p, hsa-miR-8055, hsa-miR-5584-3p, hsa-miR-508-5p, hsa-miR-573, hsa-miR-3650, hsa-miR-3681-3p, hsa-miR-6840-3p, hsa-miR-4267,
hsa-miR-670-3p, hsa-miR-6807-5p, hsa-miR-363-5p, hsa-miR-4435, hsa-miR-548b-3p, hsa-miR-513a-5p, hsa-miR-3667-3p, hsa-miR-1289, hsa-miR-4722-3p, hsa-miR-548f-5p, hsa-miR-1245a, hsa-miR-4287, hsa-miR-483-5p, hsa-miR-4749-5p, hsa-miR-3977, hsa-miR-495-3p, hsa-miR-1-3p, hsa-miR-5192, hsa-miR-1236-3p, hsa-miR-1-5p, hsa-miR-7515, hsa-miR-5004-5p, hsa-miR-4731-3p, hsa-miR-4476, hsa-miR-8059,
hsa-miR-610, hsa-miR-382-5p, hsa-miR-6774-5p, hsa-miR-3668, hsa-miR-130b-3p, hsa-miR-548ap-3p, hsa-miR-4680-3p, hsa-miR-6779-5p, hsa-miR-301b-5p, hsa-miR-3921, hsa-miR-548i, hsa-miR-5590-5p, hsa-miR-4779, hsa-miR-4464, hsa-miR-548b-5p, hsa-miR-4428, hsa-miR-130b-5p, hsa-miR-5690, hsa-miR-548ba, hsa-miR-6848-3p, hsa-miR-4772-3p, hsa-miR-149-3p, hsa-miR-520f-3p, hsa-miR-600, hsa-miR-4795-5p,
hsa-miR-4727-5p, hsa-miR-6757-5p, hsa-miR-301b-3p, hsa-miR-3190-3p, hsa-miR-6780a-5p, hsa-miR-6804-5p, hsa-miR-551b-5p, hsa-miR-4691-5p, hsa-miR-548c-3p, hsa-miR-320a-3p, hsa-miR-6811-5p, hsa-miR-519d-5p, hsa-miR-3183, hsa-miR-5188, hsa-miR-34b-3p, hsa-miR-548m, hsa-miR-4716-5p, hsa-miR-4714-3p, hsa-miR-3133, hsa-miR-95-5p, hsa-miR-4646-3p, hsa-miR-6885-3p, hsa-miR-519c-5p, hsa-miR-3190-5p, hsa-miR-4418,
hsa-miR-4638-5p, hsa-miR-6728-3p, hsa-miR-6803-5p, hsa-miR-502-5p, hsa-miR-516b-3p, hsa-miR-4742-3p, hsa-miR-6855-5p, hsa-miR-205-5p, hsa-miR-29a-5p, hsa-miR-627-3p, hsa-miR-4468, hsa-miR-6893-5p, hsa-miR-6877-5p, hsa-miR-548ad-5p, hsa-miR-6749-3p, hsa-miR-92a-2-5p, hsa-miR-4691-3p, hsa-miR-648, hsa-miR-1273h-3p, hsa-miR-127-5p, hsa-miR-6760-5p, hsa-miR-27b-5p, hsa-miR-1249-5p, hsa-miR-23a-3p, hsa-miR-4488,
hsa-miR-1914-5p, hsa-miR-103a-2-5p, hsa-miR-4770, hsa-miR-4756-5p, hsa-miR-3121-5p, hsa-miR-4451, hsa-miR-3148, hsa-miR-17-5p, hsa-miR-5189-3p, hsa-miR-365b-5p, hsa-miR-139-3p, hsa-miR-1911-3p, hsa-miR-7109-5p, hsa-miR-6515-3p, hsa-miR-20b-5p, hsa-miR-6780a-3p, hsa-miR-3689b-3p, hsa-miR-504-3p, hsa-miR-4771, hsa-miR-3121-3p, hsa-miR-128-2-5p, hsa-miR-8073, hsa-miR-4257, hsa-miR-301a-5p, hsa-miR-4633-5p,
hsa-miR-4666a-5p, hsa-miR-542-3p, hsa-miR-1468-3p, hsa-miR-558, hsa-miR-509-3-5p, hsa-miR-7110-3p, hsa-miR-29a-3p, hsa-miR-6783-5p, hsa-miR-6817-3p, hsa-miR-3179, hsa-miR-520a-3p, hsa-miR-548ay-5p, hsa-miR-887-5p, hsa-miR-3940-3p, hsa-miR-3130-3p, hsa-miR-6743-3p, hsa-let-7e-5p, hsa-miR-4751, hsa-miR-4289, hsa-miR-548t-3p, hsa-miR-6849-3p, hsa-miR-1273h-5p, hsa-miR-4672, hsa-miR-200b-3p, hsa-miR-548j-5p,
hsa-miR-6793-3p, hsa-miR-519b-3p, hsa-miR-18b-5p, hsa-miR-6847-5p, hsa-miR-6507-5p, hsa-miR-1301-5p, hsa-miR-6808-5p, hsa-miR-374b-5p, hsa-miR-6878-5p, hsa-miR-532-5p, hsa-miR-548ap-5p, hsa-miR-6771-5p, hsa-miR-211-3p, hsa-miR-372-5p, hsa-miR-676-3p, hsa-miR-141-3p, hsa-miR-1538, hsa-miR-4457, hsa-miR-29c-3p, hsa-miR-6876-5p, hsa-miR-6752-3p, hsa-miR-3924, hsa-miR-6720-5p, hsa-miR-374a-5p, hsa-miR-6797-5p,
hsa-miR-4307, hsa-miR-92b-3p, hsa-miR-548am-5p, hsa-miR-4799-5p, hsa-miR-6514-3p, hsa-miR-140-3p, hsa-miR-3150b-3p, hsa-miR-2114-5p, hsa-miR-4786-3p, hsa-miR-4301, hsa-miR-6826-3p, hsa-miR-21-5p, hsa-miR-484, hsa-miR-4327, hsa-miR-5706, hsa-miR-3928-3p, hsa-miR-650, hsa-miR-518a-5p, hsa-miR-193a-3p, hsa-miR-4328, hsa-miR-548az-3p, hsa-miR-6766-5p, hsa-miR-877-3p, hsa-miR-25-5p, hsa-miR-4255,
hsa-miR-4636, hsa-miR-7152-3p, hsa-miR-548ab, hsa-miR-3200-3p, hsa-miR-548g-5p, hsa-miR-452-3p, hsa-miR-19b-3p, hsa-miR-92b-5p, hsa-miR-382-3p, hsa-miR-124-5p, hsa-miR-548a-5p, hsa-miR-6829-3p, hsa-miR-1266-5p, hsa-miR-378j, hsa-miR-148a-3p, hsa-miR-526b-5p, hsa-miR-3194-3p, hsa-miR-128-1-5p, hsa-miR-4286, hsa-miR-152-3p, hsa-miR-6867-5p, hsa-miR-30e-5p, hsa-miR-421, hsa-miR-4639-5p, hsa-let-7i-5p,
hsa-miR-6881-3p, hsa-miR-4769-3p, hsa-miR-218-5p, hsa-miR-6731-5p, hsa-miR-497-3p, hsa-miR-6077, hsa-miR-4254, hsa-miR-6810-3p, hsa-miR-6083, hsa-miR-3189-3p, hsa-miR-146b-3p, hsa-miR-4653-5p, hsa-miR-5001-3p, hsa-miR-6746-5p, hsa-miR-3680-3p, hsa-miR-3199, hsa-miR-6127, hsa-miR-4424, hsa-miR-4537, hsa-miR-4514, hsa-miR-6788-5p, hsa-miR-183-5p, hsa-miR-130a-3p, hsa-miR-30b-5p, hsa-miR-6839-5p,
hsa-miR-7846-3p, hsa-miR-4253, hsa-miR-101-3p, hsa-miR-181c-5p, hsa-miR-4684-5p, hsa-miR-4463, hsa-miR-3145-5p, hsa-miR-6801-3p, hsa-miR-4768-5p, hsa-miR-34a-5p, hsa-miR-548k, hsa-miR-510-3p, hsa-miR-6134, hsa-miR-3194-5p, hsa-miR-10a-5p, hsa-miR-519a-3p, hsa-miR-548au-5p, hsa-miR-6133, hsa-miR-26a-2-3p, hsa-miR-7-5p, hsa-miR-6795-5p, hsa-miR-200a-3p, hsa-miR-223-5p, hsa-miR-200c-3p, hsa-miR-6832-5p,
hsa-miR-507, hsa-miR-19a-3p, hsa-miR-23b-5p, hsa-miR-532-3p, hsa-miR-4655-5p, hsa-miR-223-3p, hsa-miR-651-3p, hsa-miR-522-5p, hsa-miR-3689c, hsa-miR-1277-5p, hsa-miR-3927-3p, hsa-miR-1287-3p, hsa-miR-647, hsa-miR-548aa, hsa-miR-3180, hsa-miR-1908-5p, hsa-miR-6787-3p, hsa-miR-3973, hsa-miR-1262, hsa-miR-3178, hsa-miR-6128, hsa-miR-591, hsa-miR-6742-3p, hsa-miR-5193, hsa-miR-6852-5p,
hsa-miR-4252, hsa-miR-658, hsa-miR-1909-5p, hsa-miR-3153, hsa-miR-6734-3p, hsa-miR-6769b-3p, hsa-miR-4433a-5p, hsa-miR-140-5p, hsa-miR-4716-3p, hsa-miR-20a-5p, hsa-miR-27b-3p, hsa-miR-1252-3p, hsa-miR-4701-3p, hsa-miR-4649-3p, hsa-miR-301a-3p, hsa-miR-371a-3p, hsa-miR-5680, hsa-miR-6818-5p, hsa-miR-27a-5p, hsa-miR-4646-5p, hsa-miR-208a-5p, hsa-miR-4678, hsa-miR-4707-3p, hsa-miR-4725-5p, hsa-miR-2355-3p,
hsa-miR-6718-5p, hsa-miR-4438, hsa-miR-4723-5p, hsa-miR-1252-5p, hsa-miR-4533, hsa-miR-6795-3p, hsa-miR-3613-3p, hsa-miR-7151-5p, hsa-miR-6785-5p, hsa-miR-5047, hsa-miR-548ar-5p, hsa-miR-874-3p, hsa-miR-603, hsa-miR-3158-5p, hsa-miR-891a-3p, hsa-miR-6715b-3p, hsa-miR-195-3p, hsa-miR-6768-5p, hsa-miR-548n, hsa-miR-3692-5p, hsa-miR-155-5p, hsa-miR-17-3p, hsa-miR-523-5p, hsa-miR-3182, hsa-miR-3529-3p,
hsa-miR-6753-5p, hsa-miR-9-5p, hsa-miR-4262, hsa-miR-4705, hsa-miR-6799-5p, hsa-miR-4270, hsa-miR-4796-5p, hsa-miR-548an, hsa-miR-302a-3p, hsa-miR-6744-3p, hsa-miR-5007-5p, hsa-miR-519e-5p, hsa-miR-550a-5p, hsa-miR-18a-3p, hsa-miR-4524b-3p, hsa-miR-4796-3p, hsa-miR-4279, hsa-miR-589-5p, hsa-miR-711, hsa-miR-3934-5p, hsa-miR-6762-3p, hsa-miR-6871-5p, hsa-miR-302d-3p, hsa-miR-6873-3p, hsa-miR-192-5p,
hsa-miR-3616-5p, hsa-miR-665, hsa-miR-548w, hsa-miR-4676-5p, hsa-miR-105-5p, hsa-miR-3688-3p, hsa-miR-4500, hsa-miR-7976, hsa-miR-6814-5p, hsa-miR-372-3p, hsa-miR-5089-5p, hsa-miR-181a-5p, hsa-miR-6813-3p, hsa-miR-155-3p, hsa-miR-4520-3p, hsa-miR-15b-5p, hsa-miR-2276-5p, hsa-miR-3201, hsa-miR-635, hsa-miR-204-3p, hsa-miR-504-5p, hsa-miR-1184, hsa-miR-519d-3p, hsa-miR-3664-3p, hsa-miR-3919,
hsa-miR-1301-3p, hsa-miR-744-5p, hsa-miR-485-5p, hsa-miR-1202, hsa-miR-5691, hsa-miR-7152-5p, hsa-miR-5695, hsa-miR-6787-5p, hsa-miR-3912-5p, hsa-let-7a-5p, hsa-miR-1913, hsa-miR-8064, hsa-miR-2355-5p, hsa-miR-524-5p, hsa-miR-609, hsa-miR-193b-5p, hsa-miR-4653-3p, hsa-miR-1343-3p, hsa-miR-30c-1-3p, hsa-miR-518e-5p, hsa-miR-4706, hsa-miR-4485-5p, hsa-miR-517-5p, hsa-miR-4251, hsa-miR-543,
hsa-miR-6751-5p, hsa-miR-204-5p, hsa-miR-4499, hsa-miR-1292-5p, hsa-miR-548aj-5p, hsa-miR-4632-5p, hsa-miR-4644, hsa-miR-4535, hsa-miR-6499-3p, hsa-miR-4295, hsa-miR-519c-3p, hsa-miR-98-5p, hsa-miR-4741, hsa-miR-4329, hsa-miR-6839-3p, hsa-miR-4713-5p, hsa-miR-4752, hsa-miR-3685, hsa-miR-5579-5p, hsa-miR-4748, hsa-miR-3065-3p, hsa-miR-4641, hsa-miR-3155a, hsa-miR-3177-5p, hsa-miR-6836-3p,
hsa-miR-195-5p, hsa-miR-1827, hsa-miR-518d-5p, hsa-miR-3176, hsa-miR-5011-5p, hsa-miR-6770-5p, hsa-miR-361-5p, hsa-miR-4793-5p, hsa-miR-3689a-3p, hsa-miR-1238-3p, hsa-miR-4434, hsa-miR-6831-5p, hsa-miR-520c-5p, hsa-miR-4659b-5p, hsa-miR-4801, hsa-let-7d-5p, hsa-miR-6501-5p, hsa-miR-4423-5p, hsa-miR-216b-3p, hsa-miR-4272, hsa-miR-6842-3p, hsa-miR-6879-5p, hsa-miR-129-5p, hsa-miR-6747-3p, hsa-miR-1178-3p,
hsa-miR-652-3p, hsa-miR-616-5p, hsa-miR-450a-1-3p, hsa-let-7f-5p, hsa-miR-3173-5p, hsa-miR-92a-3p, hsa-miR-6878-3p, hsa-miR-4433b-3p, hsa-miR-4782-5p, hsa-miR-34b-5p, hsa-miR-6857-3p, hsa-miR-4803, hsa-miR-329-3p, hsa-miR-3621, hsa-miR-7160-5p, hsa-miR-136-3p, hsa-miR-6892-3p, hsa-miR-4747-5p, hsa-miR-6862-5p, hsa-miR-6089, hsa-miR-576-3p, hsa-miR-4701-5p, hsa-miR-570-5p, hsa-miR-4730, hsa-miR-548az-5p,
hsa-miR-142-3p, hsa-miR-3145-3p, hsa-miR-6721-5p, hsa-miR-6888-5p, hsa-miR-3202, hsa-miR-8054, hsa-miR-1286, hsa-miR-297, hsa-miR-7703, hsa-miR-6847-3p, hsa-miR-26a-1-3p, hsa-miR-1321, hsa-miR-4458, hsa-miR-1205, hsa-miR-518c-5p, hsa-miR-1281, hsa-miR-6815-3p, hsa-miR-6502-5p, hsa-miR-7843-5p, hsa-miR-6841-3p, hsa-miR-216a-3p, hsa-miR-4765, hsa-miR-365a-5p, hsa-miR-6845-3p, hsa-miR-8061,
hsa-miR-4789-5p, hsa-miR-450b-5p, hsa-miR-4427, hsa-miR-16-2-3p, hsa-miR-146a-5p, hsa-miR-6086, hsa-miR-3926, hsa-miR-410-3p, hsa-miR-376a-3p, hsa-miR-6736-3p, hsa-miR-208b-5p, hsa-miR-1228-3p, hsa-miR-744-3p, hsa-miR-520a-5p, hsa-miR-9500, hsa-miR-3124-3p, hsa-let-7c-5p, hsa-miR-3689d, hsa-miR-15b-3p, hsa-miR-6867-3p, hsa-miR-767-5p, hsa-miR-6748-5p, hsa-miR-153-5p, hsa-miR-520e-3p, hsa-miR-6890-3p,
hsa-miR-3666, hsa-miR-596, hsa-miR-7845-5p, hsa-miR-23a-5p, hsa-miR-516b-5p, hsa-miR-4690-3p, hsa-miR-30c-5p, hsa-miR-4772-5p, hsa-miR-4423-3p, hsa-miR-381-3p, hsa-miR-574-5p, hsa-miR-106b-5p, hsa-miR-548y, hsa-miR-373-5p, hsa-miR-6070, hsa-miR-515-5p, hsa-miR-4671-3p, hsa-miR-581, hsa-miR-4692, hsa-miR-3120-3p, hsa-miR-371a-5p, hsa-miR-520c-3p, hsa-miR-302e, hsa-miR-1206, hsa-miR-335-5p,
hsa-miR-26b-5p, hsa-miR-4293, hsa-miR-10b-5p, hsa-miR-1185-2-3p, hsa-miR-3620-3p, hsa-miR-30c-2-3p, hsa-miR-5685, hsa-miR-6071, hsa-miR-590-3p, hsa-miR-431-5p, hsa-miR-5703, hsa-miR-526b-3p, hsa-miR-6811-3p, hsa-miR-6732-5p, hsa-miR-4635, hsa-miR-7110-5p, hsa-miR-27a-3p, hsa-miR-527, hsa-let-7g-5p, hsa-miR-500a-3p, hsa-miR-5010-5p, hsa-miR-423-5p, hsa-miR-375-3p, hsa-miR-889-3p, hsa-miR-4496,
hsa-miR-6826-5p, hsa-miR-6825-5p, hsa-miR-411-5p, hsa-miR-6794-5p, hsa-miR-193b-3p, hsa-miR-3127-5p, hsa-miR-8485, hsa-miR-5688, hsa-miR-6873-5p, hsa-miR-4632-3p, hsa-miR-3925-5p, hsa-miR-512-3p, hsa-miR-7151-3p, hsa-miR-3922-3p, hsa-miR-4768-3p, hsa-miR-4668-5p, hsa-miR-122b-5p, hsa-miR-570-3p, hsa-miR-4707-5p, hsa-miR-181b-5p, hsa-miR-519a-5p, hsa-miR-3156-3p, hsa-miR-6799-3p, hsa-miR-6784-3p, hsa-miR-6809-3p,
hsa-miR-3945, hsa-miR-210-3p, hsa-miR-3155b, hsa-miR-5682, hsa-miR-4478, hsa-miR-1303, hsa-miR-922, hsa-miR-4473, hsa-miR-6763-5p, hsa-miR-132-3p, hsa-miR-377-5p, hsa-miR-5587-5p, hsa-miR-548o-5p, hsa-miR-4763-3p, hsa-miR-3663-3p, hsa-miR-1470, hsa-miR-1304-3p, hsa-miR-8063, hsa-miR-6745, hsa-miR-4510, hsa-let-7b-5p, hsa-miR-7162-5p, hsa-miR-1185-1-3p, hsa-miR-3180-5p, hsa-miR-940,
hsa-miR-302f, hsa-miR-7159-5p, hsa-miR-3149, hsa-miR-6772-5p, hsa-miR-5187-3p, hsa-miR-6512-3p, hsa-miR-6843-3p, hsa-miR-1299, hsa-miR-106a-5p, hsa-miR-186-3p, hsa-miR-8085, hsa-miR-190a-3p, hsa-miR-6833-3p, hsa-miR-1226-3p, hsa-miR-548ak, hsa-miR-30b-3p, hsa-miR-4308, hsa-miR-520b-3p, hsa-miR-4278, hsa-miR-1247-3p, hsa-miR-3612, hsa-miR-93-3p, hsa-miR-3150a-3p, hsa-miR-367-3p, hsa-miR-626,
hsa-miR-323a-5p, hsa-miR-205-3p, hsa-miR-6763-3p, hsa-miR-3925-3p, hsa-miR-8080, hsa-miR-203b-5p, hsa-miR-3978, hsa-miR-3185, hsa-miR-8060, hsa-miR-6124, hsa-miR-614, hsa-miR-6733-5p, hsa-miR-3170, hsa-miR-16-5p, hsa-miR-6884-5p, hsa-miR-4659a-3p, hsa-miR-3143, hsa-miR-363-3p, hsa-miR-6129, hsa-miR-4660, hsa-miR-6817-5p, hsa-miR-1293, hsa-miR-1237-5p, hsa-miR-4436b-3p, hsa-miR-5582-5p,
hsa-miR-548ag, hsa-miR-6130, hsa-miR-6514-5p, hsa-miR-150-5p, hsa-miR-4433a-3p, hsa-miR-449c-5p, hsa-miR-4775, hsa-miR-4297, hsa-miR-3944-5p, hsa-miR-4745-3p, hsa-miR-3619-3p, hsa-miR-187-3p, hsa-miR-4697-3p, hsa-miR-548aq-5p, hsa-miR-491-5p, hsa-miR-6776-5p, hsa-miR-6768-3p, hsa-miR-4284, hsa-miR-4460, hsa-miR-6851-5p, hsa-miR-588, hsa-miR-6735-5p, hsa-miR-575, hsa-miR-6511a-5p, hsa-miR-519b-5p,
hsa-miR-5692b, hsa-miR-5197-3p, hsa-miR-5739, hsa-miR-642a-5p, hsa-miR-148b-3p, hsa-miR-3065-5p, hsa-miR-4306, hsa-miR-4760-3p, hsa-miR-7111-5p, hsa-miR-4480, hsa-miR-764, hsa-miR-6727-3p, hsa-miR-4494, hsa-miR-7160-3p, hsa-miR-6792-3p, hsa-miR-3617-5p, hsa-miR-146a-3p, hsa-miR-613, hsa-miR-6862-3p, hsa-miR-8082, hsa-miR-6848-5p, hsa-miR-1224-5p, hsa-miR-143-5p, hsa-miR-3196, hsa-miR-7154-3p,
hsa-miR-24-3p, hsa-miR-202-3p, hsa-miR-6516-5p, hsa-miR-3675-3p, hsa-miR-147a, hsa-miR-206, hsa-miR-1207-5p, hsa-miR-583, hsa-miR-1343-5p, hsa-miR-4258, hsa-miR-539-5p, hsa-miR-29b-3p, hsa-miR-557, hsa-miR-214-5p, hsa-miR-6791-5p, hsa-miR-30d-5p, hsa-miR-629-5p, hsa-miR-1263, hsa-miR-550a-3-5p, hsa-miR-505-3p, hsa-miR-4650-3p, hsa-miR-606, hsa-miR-5007-3p, hsa-miR-454-3p, hsa-miR-4723-3p,
hsa-miR-183-3p, hsa-miR-8066, hsa-miR-6890-5p, hsa-miR-5684, hsa-miR-371b-3p, hsa-miR-1253, hsa-miR-6796-3p, hsa-miR-2276-3p, hsa-miR-185-5p, hsa-miR-545-3p, hsa-miR-3074-5p, hsa-miR-3162-5p, hsa-miR-661, hsa-miR-6722-3p, hsa-miR-892a, hsa-miR-548a-3p, hsa-miR-3929, hsa-miR-8069, hsa-miR-6816-5p, hsa-miR-4471, hsa-miR-548ah-5p, hsa-miR-548t-5p, hsa-miR-371b-5p, hsa-miR-6876-3p, hsa-miR-660-3p,
hsa-miR-3120-5p, hsa-miR-362-3p, hsa-miR-4455, hsa-miR-4728-5p, hsa-miR-548x-5p, hsa-miR-3180-3p, hsa-miR-487a-3p, hsa-miR-4282, hsa-miR-3163, hsa-miR-6842-5p, hsa-miR-6756-5p, hsa-miR-4740-3p, hsa-miR-6778-3p, hsa-miR-4698, hsa-miR-4539, hsa-miR-6875-3p, hsa-miR-1250-3p, hsa-miR-6716-5p, hsa-miR-564, hsa-miR-6850-3p, hsa-miR-548c-5p, hsa-miR-493-5p, hsa-miR-2682-5p, hsa-miR-4720-3p, hsa-miR-4798-5p,
hsa-miR-3138, hsa-miR-525-5p, hsa-miR-4525, hsa-miR-597-5p, hsa-miR-875-3p, hsa-miR-3175, hsa-miR-3678-3p, hsa-miR-4675, hsa-miR-1266-3p, hsa-miR-6783-3p, hsa-miR-939-5p, hsa-miR-663a, hsa-miR-4722-5p, hsa-miR-33a-5p, hsa-miR-8079, hsa-miR-6883-5p, hsa-miR-217-5p, hsa-miR-4733-3p, hsa-miR-765, hsa-miR-6871-3p, hsa-miR-4757-5p, hsa-miR-615-5p, hsa-miR-6767-3p, hsa-miR-548ar-3p, hsa-miR-8077,
hsa-miR-548bb-5p, hsa-miR-509-5p, hsa-miR-3663-5p, hsa-let-7f-2-3p, hsa-miR-3972, hsa-miR-455-3p, hsa-miR-143-3p, hsa-miR-6736-5p, hsa-miR-5582-3p, hsa-miR-3184-5p, hsa-miR-6761-5p, hsa-miR-4524a-3p, hsa-miR-3937, hsa-miR-4484, hsa-miR-4793-3p, hsa-miR-370-3p, hsa-miR-133a-3p, hsa-miR-339-5p, hsa-miR-518f-5p, hsa-miR-6891-3p, hsa-miR-6805-5p, hsa-miR-6758-5p, hsa-miR-8052, hsa-miR-4534, hsa-miR-1307-3p,
hsa-miR-1271-3p, hsa-miR-520d-5p, hsa-miR-4518, hsa-miR-4290, hsa-miR-302c-3p, hsa-miR-548ae-5p, hsa-miR-3160-3p, hsa-miR-6807-3p, hsa-miR-4697-5p, hsa-miR-6870-5p, hsa-miR-548aw, hsa-miR-604, hsa-miR-4667-3p, hsa-miR-548d-5p, hsa-miR-6741-5p, hsa-miR-221-5p, hsa-miR-548h-5p, hsa-miR-3941, hsa-miR-4507, hsa-miR-4511, hsa-miR-5581-5p, hsa-miR-212-5p, hsa-miR-6791-3p, hsa-miR-615-3p, hsa-miR-1915-5p,
hsa-miR-513b-5p, hsa-miR-1910-3p, hsa-miR-873-3p, hsa-miR-4767, hsa-miR-4469, hsa-miR-4776-5p, hsa-miR-4724-5p, hsa-miR-516a-3p, hsa-miR-6731-3p, hsa-miR-4669, hsa-miR-4727-3p, hsa-miR-6835-5p, hsa-miR-4320, hsa-miR-548as-5p, hsa-miR-4761-5p, hsa-miR-103b, hsa-miR-4483, hsa-miR-6865-3p, hsa-miR-7106-5p, hsa-miR-7853-5p, hsa-miR-182-5p, hsa-miR-548av-5p, hsa-miR-377-3p, hsa-miR-6754-5p, hsa-miR-369-3p,
hsa-miR-122-3p, hsa-miR-3609, hsa-miR-25-3p, hsa-miR-4760-5p, hsa-miR-125b-2-3p, hsa-miR-4516, hsa-miR-4735-5p, hsa-miR-7854-3p, hsa-miR-6516-3p, hsa-miR-1236-5p, hsa-miR-4763-5p, hsa-miR-559, hsa-miR-6853-3p, hsa-miR-890, hsa-miR-3154, hsa-miR-298, hsa-miR-15a-5p, hsa-miR-1909-3p, hsa-miR-483-3p, hsa-miR-766-3p, hsa-miR-141-5p, hsa-miR-4281, hsa-miR-4804-3p, hsa-miR-3187-3p, hsa-miR-197-3p,
hsa-miR-4685-3p, hsa-miR-4739, hsa-miR-181d-5p, hsa-miR-4482-3p, hsa-miR-6872-3p, hsa-miR-548ai, hsa-miR-1976
